Organism: Homo sapiens
Source: miEAA, miRBase Seed family mature

microRNAs (3):
- hsa-miR-200b-3p
- hsa-miR-200c-3p
- hsa-miR-429

microRNA set: AAUACUG
